DDX18 (Homo sapiens): relations recorded in MSigDB transcription factor motif sets

DDX18 has its expression controlled by MYC [PMID 8861962].